Medulloblastoma_cell_line
Homo sapiens, Enrichr library Jensen TISSUES

Set type: genes or proteins expressed in a tissue or cell type
Resource: http://tissues.jensenlab.org/

Genes (12):
- DIS3L (DIS3 like exosome 3'-5' exoribonuclease)
- OTX2 (orthodenticle homeobox 2)
- SAMD3 (sterile alpha motif domain containing 3)
- TP53 (tumor protein p53)
- MYC (MYC proto-oncogene, bHLH transcription factor)
- CDCA7L (cell division cycle associated 7 like)
- MYCN (MYCN proto-oncogene, bHLH transcription factor)
- SHH (sonic hedgehog signaling molecule)
- PTCH1 (patched 1)
- ZNF157 (zinc finger protein 157)
- MED27 (mediator complex subunit 27)
- OVCA2 (OVCA2 serine hydrolase domain containing)
